calcium-activated potassium channel activity
Macaca mulatta, Gene Ontology annotations

Enables the transmembrane transfer of a potassium cation by a channel that opens when a calcium cation has been bound by the channel complex or one of its constituent parts.

Identifier: GO:0015269
Parent terms: is a calcium-activated cation channel activity; is a potassium channel activity
Child terms with annotated genes: small conductance calcium-activated potassium channel activity (4); intermediate conductance calcium-activated potassium channel activity (1); large conductance calcium-activated potassium channel activity (1)
Aspect: molecular function
Evidence codes: IBA biological aspect of ancestor; IEA electronic annotation; ISS sequence or structural similarity

Genes annotated directly (2):
- KCNMA1 (potassium calcium-activated channel subfamily M alpha 1): enables, IEA; ISS
- PKD2L1 (polycystin 2 like 1, transient receptor potential cation channel): enables, IBA; IEA

Genes annotated directly: enables, IEA (9):
- KCNK18 (potassium two pore domain channel subfamily K member 18)
- KCNN3 (potassium calcium-activated channel subfamily N member 3)
- KCNMB1 (potassium calcium-activated channel subfamily M regulatory beta subunit 1)
- KCNMB4 (potassium calcium-activated channel subfamily M regulatory beta subunit 4)
- KCNN2 (potassium calcium-activated channel subfamily N member 2)
- KCNN1 (potassium calcium-activated channel subfamily N member 1)
- KCNMB3 (potassium calcium-activated channel subfamily M regulatory beta subunit 3)
- KCNMB2 (potassium calcium-activated channel subfamily M regulatory beta subunit 2)
- KCNN4 (potassium calcium-activated channel subfamily N member 4)
